ZNF727 (zinc finger protein 727)
Homo sapiens, ChEA3 tissue library, muscle

Content: genes co-expressed with the factor in samples of this tissue

Co-expressed genes (300):
RP11-466F5.6, HNRNPA1P62, BMS1P12, PHKG1P1, EIF4BP2, NCOR1P1, ST8SIA6, RPL23AP52, RP11-603K19.1, RPL5P14, LDHAP2, PPP1R12BP1, NPM1P19, RP11-213G2.5, GAPDHP59, DDX6P2, RP11-429P3.2, RPSAP43, PPP1R12BP2, FBP2P1, RP11-10F11.2, RP11-340I6.5, RP11-54I5.1, CH17-262O2.2, HNRNPA1P25,
EIF4BP1, FABP3P2, PSMA6P1, ZNF725P, RPL7AP65, RP11-451F14.1, TPI1P4, EEF1DP1, RP11-40G16.1, PGK2, GYG1P1, HNRNPA1P20, UBA52P7, RPL7P49, RP11-252I13.1, TPT1P13, NPM1P17, LDHAP1, EIF3LP1, ZNF519P3, PUDPP2, RPSAP1, ST13P20, RP11-613H2.2, HSPD1P8,
ST13P19, NBPF17P, GAPDHP31, RP11-90H3.1, RP11-39C10.1, AC010150.1, NPM1P18, CTB-47B8.5, RP11-638I2.10, FEM1AP4, GAPDHP20, EEF1GP2, GAPDHP27, YWHAEP1, AC133644.3, RP4-604A21.1, AP004289.1, RP11-219G10.1, GAPDHP66, MORF4, TPT1P11, GYG1P3, FTH1P21, RP11-413E6.11, GAPDHP58,
CHCHD2P6, NPM1P12, NPM1P42, RPL23AP6, GAPDHP21, TCP1P1, RPL7AP26, HNRNPA3P7, IPO7P2, HSPB1P2, RP11-278L15.6, VDAC1P10, RPL23AP25, RPSAP45, HNRNPA1P68, RPS6P2, DHX9P1, CTD-2086L14.1, ESPNP, HMGB1P10, BMS1P21, HNRNPA1P47, CTB-33G10.1, MYL12AP1, HMGB1P24,
HNRNPKP2, EIF3LP2, DNAAF6, MAGEB3, RGPD4, RPL7P36, SERBP1P3, ARGFXP2, RPL7P8, RP11-69M1.3, HSPD1P5, NPM1P6, GAPDHP71, ZNF728, RPL7P26, ZNF676, ATP5F1BP1, ADGRF5P1, LDHBP1, VSX1, RP11-12M9.4, RPL7AP66, TUBBP10, PRDX3P2, RP11-472I20.5,
EIF4BP6, RP11-534L20.4, RP11-1072C15.1, HSPD1P6, RP11-397E7.1, AC105052.1, AC011242.5, ILDR1, EEF1A1P3, RP11-677N16.1, SEC14L4, G6PC1, ATP5F1AP7, TNPO1P3, RP11-820K3.3, HMGB1P21, AC083873.4, RP4-738P11.3, RPL6P2, ASMT, HNRNPA1P59, AC009060.2, RP11-697N18.1, RP11-553N16.1, RPS7P8,
RP11-463O9.1, RPL24P8, AC091633.2, RP3-445O10.1, RPL23AP32, CTD-3105H18.18, ST13P15, MKRN2OS, MORF4L1P1, AC019109.1, RP11-244E17.1, RP11-462L8.2, MYL12BP1, FTH1P20, RPL9P7, CD300LD, BNIPL, VDAC1P2, RP11-234N17.1, NPM1P33, HNRNPA1P49, RPS4XP7, RP1-89D4.1, NPM1P26, TPI1P3,
AQP6, RP11-153M3.1, AC096664.2, RPL23AP48, CTC-539A10.7, TBC1D27P, RPSAP54, RP11-627K11.1, CH17-53B9.2, RPL7P52, CTC-281F24.2, EEF1B2P1, AC096664.1, RPS4XP14, BCORP1, CTB-52I2.4, GAPDHP74, RPS9P1, RP11-77H9.1, RPSAP14, TMPRSS11B, RPL23AP69, HNRNPA1P36, ACTG1P20, IAPP,
EEF1DP5, RP11-483G21.3, BNIP3P28, LINC03042, IRGM, RP11-92K2.2, HSP90AB7P, CTD-3214H19.12, AC027612.3, SNTG2, NUCLEOLINP1, RPS4XP13, SERBP1P6, HSPB9, PARP1P1, SLC36A3, ABCC11, CAGE1, RPS4XP1, ANKRD55, NPM1P37, HNRNPA1P14, DMBT1L1, HSP90AB3P, PLEKHS1,
AC079834.1, RPL23AP97, RP11-618N24.1, RPL23P2, RNF222, YBX1P10, RPL5P4, SPATA21, RPL7P11, EIF4BP5, RP11-1H15.1, ATP1B1P1, ZNF90P3, RP11-346M5.1, FLJ42102, ADAMTS7P4, RPL35P1, BTF3P12, RP1-273G13.1, TPT1P10, HNRNPLP2, ATP5PDP4, RP11-643G16.4, AC010412.1, AC022405.1,
INSL3, RP11-133N21.7, TNXA, CCDC62, ATP6V1G2-DDX39B, HMGB1P14, C11orf65, ST13P13, HADHAP1, RP11-744H18.1, HSPA9P1, RP4-764D2.1, RP11-295P9.2, RP11-280O24.3, RP11-467H10.1, TPT1P5, RP11-29H23.5, RP11-52B19.10, EEF1B2P7, RPL7AP34, FTH1P7, AKR1D1, RP11-64K12.1, EEF1A1P30, SPATA31A7,
YWHAEP5, PRLHR, EEF1A1P25, ZNF157, HTR3B, RP11-577H5.1, HSPD1P1, GAPDHP25, RP11-503N18.5, CH17-262O2.1, HNRNPA1P16, ACTG1P10, VN1R1, RP11-771F20.1, RP11-516A11.1, RPL21P135, POTEH, GAPDHP65, ASZ1, HMGB1P39, HNRNPA1P50, TPM4P1, RP11-404P21.8, EEF1A1P29, AC105339.1
